# NON RARE IN EUROPE: Hyperlipoproteinemia type 4 ORPHA:413

Organism: Homo sapiens
Source: Enrichr library Orphanet Augmented 2021
Set type: genes associated with a disease
Resource: http://www.orphadata.org/

Genes (102):
- ABCG5 (ATP binding cassette subfamily G member 5)
- ABCG8 (ATP binding cassette subfamily G member 8)
- ACOT12 (acyl-CoA thioesterase 12)
- ADH1A (alcohol dehydrogenase 1A (class I), alpha polypeptide)
- ADH6 (alcohol dehydrogenase 6 (class V))
- AFM (afamin)
- AFP (alpha fetoprotein)
- AGXT2 (alanine--glyoxylate aminotransferase 2)
- AHSG (alpha 2-HS glycoprotein)
- AKR1C4 (aldo-keto reductase family 1 member C4)
- AKR1D1 (aldo-keto reductase family 1 member D1)
- ALB (albumin)
- AMBP (alpha-1-microglobulin/bikunin precursor)
- ANGPTL3 (angiopoietin like 3)
- ANGPTL8 (angiopoietin like 8)
- APCS (amyloid P component, serum)
- APOA1 (apolipoprotein A1)
- APOA2 (apolipoprotein A2)
- APOA5 (apolipoprotein A5)
- APOB (apolipoprotein B)
- APOC3 (apolipoprotein C3)
- APOH (apolipoprotein H)
- BAAT (bile acid-CoA:amino acid N-acyltransferase)
- BHMT (betaine--homocysteine S-methyltransferase)
- C3P1 (complement 3 precursor pseudogene)
- C5 (complement C5)
- C8A (complement C8 alpha chain)
- C8B (complement C8 beta chain)
- C9 (complement C9)
- CCND2P1 (cyclin D2 pseudogene 1)
- CFHR2 (complement factor H related 2)
- CFHR4 (complement factor H related 4)
- CFHR5 (complement factor H related 5)
- CPB2 (carboxypeptidase B2)
- CPN1 (carboxypeptidase N subunit 1)
- CRP (C-reactive protein)
- CRYAA (crystallin alpha A)
- CYP3A7 (cytochrome P450 family 3 subfamily A member 7)
- DAO (D-amino acid oxidase)
- F11 (coagulation factor XI)
- F13B (coagulation factor XIII B chain)
- F2 (coagulation factor II, thrombin)
- F7 (coagulation factor VII)
- F9 (coagulation factor IX)
- FETUB (fetuin B)
- FGA (fibrinogen alpha chain)
- FGB (fibrinogen beta chain)
- FGG (fibrinogen gamma chain)
- FGL1 (fibrinogen like 1)
- FTCD (formimidoyltransferase cyclodeaminase)
- FYTTD1P1 (forty-two-three domain containing 1 pseudogene 1)
- GC (GC vitamin D binding protein)
- HAO1 (hydroxyacid oxidase 1)
- HAO2 (hydroxyacid oxidase 2)
- HGFAC (HGF activator)
- HPR (haptoglobin-related protein)
- HPX (hemopexin)
- IGFBP1 (insulin like growth factor binding protein 1)
- INHBC (inhibin subunit beta C)
- ITIH1 (inter-alpha-trypsin inhibitor heavy chain 1)
- ITIH2 (inter-alpha-trypsin inhibitor heavy chain 2)
- ITIH3 (inter-alpha-trypsin inhibitor heavy chain 3)
- KARS1P2 (lysyl-tRNA synthetase 1 pseudogene 2)
- KNG1 (kininogen 1)
- LBP (lipopolysaccharide binding protein)
- LIPI (lipase I)
- LPA (lipoprotein(a))
- MAT1A (methionine adenosyltransferase 1A)
- MBL2 (mannose binding lectin 2)
- MTTP (microsomal triglyceride transfer protein)
- NR1H4 (nuclear receptor subfamily 1 group H member 4)
- OR10J6P (olfactory receptor family 10 subfamily J member 6 pseudogene)
- OTC (ornithine transcarbamylase)
- PAH (phenylalanine hydroxylase)
- PLA2G12B (phospholipase A2 group XIIB)
- PLG (plasminogen)
- PON1 (paraoxonase 1)
- PRODH2 (proline dehydrogenase 2)
- PROZ (protein Z, vitamin K dependent plasma glycoprotein)
- RTP3 (receptor transporter protein 3)
- SAA4 (serum amyloid A4, constitutive)
- SERPINA11 (serpin family A member 11)
- SERPINA4 (serpin family A member 4)
- SERPINA6 (serpin family A member 6)
- SERPINA7 (serpin family A member 7)
- SERPINC1 (serpin family C member 1)
- SLC17A1 (solute carrier family 17 member 1)
- SLC17A2 (solute carrier family 17 member 2)
- SLC22A10 (solute carrier family 22 member 10 (gene/pseudogene))
- SLC22A7 (solute carrier family 22 member 7)
- SLC25A47 (solute carrier family 25 member 47)
- SLC2A2 (solute carrier family 2 member 2)
- SLCO1B1 (solute carrier organic anion transporter family member 1B1)
- SMLR1 (small leucine rich protein 1)
- SMUG1P1 (single-strand-selective monofunctional uracil-DNA glycosylase 1 pseudogene 1)
- TAT (tyrosine aminotransferase)
- THPO (thrombopoietin)
- TTR (transthyretin)
- UGT2B10 (UDP glucuronosyltransferase family 2 member B10)
- UGT2B27P (UDP glucuronosyltransferase family 2 member B27, pseudogene)
- UGT2B4 (UDP glucuronosyltransferase family 2 member B4)
- UROC1 (urocanate hydratase 1)
